Organism: Saccharomyces cerevisiae S288C
Source: Gene Ontology annotations
Aspect: cellular component
Further genes annotated only to more specific terms: 2293
Evidence codes: IBA biological aspect of ancestor; IDA direct assay; IEA electronic annotation; IMP mutant phenotype; IPI physical interaction; RCA reviewed computational analysis

Genes annotated directly (18):
- ATG17 (protein kinase regulatory subunit ATG17): part of, IPI PMID:23219485
- ATG18 (phosphoinositide binding protein ATG18): part of, IDA PMID:23230146
- ATG2 (Atg2p): part of, IDA PMID:23230146
- ATG29 (Atg29p): part of, IPI PMID:23219485
- ATG31 (Atg31p): part of, IPI PMID:23219485
- COQ9 (ubiquinone biosynthesis protein COQ9): part of, IDA PMID:25152161
- CSE1 (importin-alpha export receptor): part of, IDA PMID:15602554
- HSC82 (Hsp90 family chaperone HSC82): part of, IBA
- HSE1 (ESCRT-0 subunit protein HSE1): part of, IMP PMID:17543868
- HSP82 (Hsp90 family chaperone HSP82): part of, IBA
- IRC25 (Irc25p): part of, IDA PMID:17707236
- PAI3 (Pai3p): part of, IDA PMID:15065849
- PEP4 (proteinase A): part of, IDA PMID:15065849
- POC4 (Poc4p): part of, IDA PMID:17707236
- RKM5 (S-adenosylmethionine-dependent methyltransferase): part of, IBA
- SPT15 (TATA-binding protein): part of, IMP PMID:11595744
- SRP1 (karyopherin alpha): part of, IDA PMID:15602554
- VPS27 (ESCRT-0 subunit protein VPS27): part of, IMP PMID:17543868

Genes annotated directly: part of, IEA (33):
- PBS2 (mitogen-activated protein kinase kinase PBS2)
- BUB1 (protein kinase BUB1)
- SMX2 (mRNA splicing protein SMX2)
- SAS5 (Sas5p)
- TRS23 (TRAPP subunit TRS23)
- SNT1 (Snt1p)
- RPL14A (60S ribosomal protein eL14 RPL14A)
- SME1 (mRNA splicing protein SME1)
- MAD3 (Mad3p)
- RTT107 (Rtt107p)
- TRS20 (TRAPP subunit TRS20)
- BET5 (TRAPP subunit BET5)
- SPT5 (transcription elongation factor SPT5)
- LSM7 (Sm-like protein LSM7)
- SKI2 (SKI complex RNA helicase subunit SKI2)
- RPL14B (60S ribosomal protein eL14 RPL14B)
- RPL26B (60S ribosomal protein uL24 RPL26B)
- LSM8 (U4/U6-U5 snRNP complex subunit LSM8)
- BNI1 (formin BNI1)
- MRPL40 (mitochondrial 54S ribosomal protein uL24m MRPL40)
- NRD1 (Nrd1 complex RNA-binding subunit)
- LSM1 (Lsm1p)
- ARC1 (Arc1p)
- RPL26A (60S ribosomal protein uL24 RPL26A)
- TAF14 (TATA-binding protein-associated factor TAF14)
- SMB1 (mRNA splicing protein SMB1)
- PHO23 (Pho23p)
- MAK31 (Mak31p)
- SRP101 (signal recognition particle receptor subunit alpha)
- TCA17 (Tca17p)
- EFB1 (translation elongation factor 1 subunit beta)
- SKI8 (SKI complex subunit WD repeat protein SKI8)
- SRB2 (Srb2p)

Genes annotated directly: part of, RCA (6):
ARO8 DUG1 SDH2 SDH3 SDH4 SDH9

GO term: protein-containing complex
A stable assembly of two or more macromolecules, i.e. proteins, nucleic acids, carbohydrates or lipids, in which at least one component is a protein and the constituent parts function together.
Identifier: GO:0032991
Synonyms: macromolecular complex; macromolecule complex; protein containing complex
Parent terms: is a cellular_component
Child terms with annotated genes: polarisome (6); HIR complex (4); condensin complex (6); origin recognition complex (6); gamma-tubulin complex (3); inner kinetochore (16); outer kinetochore (23); Prp19 complex (43); DNA replication factor C complex (5); transcription regulator complex (135); proteasome regulatory particle (22); eukaryotic translation initiation factor 2 complex (4); eukaryotic translation initiation factor 3 complex (8); eukaryotic translation elongation factor 1 complex (5); nascent polypeptide-associated complex (4); microtubule associated complex (21); Arp2/3 protein complex (7); cohesin complex (5); F-actin capping protein complex (2); proteasome regulatory particle, base subcomplex (11); proteasome regulatory particle, lid subcomplex (10); prefoldin complex (7); myosin complex (9); methionyl glutamyl tRNA synthetase complex (3); translation release factor complex (2); proteasome core complex, beta-subunit complex (7); proteasome accessory complex (22); nucleocytoplasmic transport complex (4); septin complex (8); Ndc80 complex (4); Rad17 RFC-like complex (5); Mis6-Sim4 complex (1); G-protein beta/gamma-subunit complex (2); filamentous actin (2); mismatch repair complex (9); piccolo histone acetyltransferase complex (6); protein-DNA complex (70); protein-lipid complex (1); DNA recombinase mediator complex (4); CAF-1 complex (3); monopolin complex (4); exomer complex (5); Cvt complex (4); Sid2-Mob1 complex (3); Nrd1 complex (3); Seh1-associated complex (8); eisosome filament (2); ESCRT complex (18); MCM complex (6); signaling receptor complex (1); RAVE complex (3); HICS complex (4); tubulin complex (3); Ski complex (3); GATOR2 complex (1); Yae1-Lto1 complex (2); Myo2p-Vac17p-Vac8p transport complex (3); ER membrane insertion complex (6); FAR/SIP/STRIPAK complex (7); FAL1-SGD1 complex (2)
